Organism: Arabidopsis thaliana
Source: Gene Ontology annotations
Aspect: biological process
Evidence codes: IBA biological aspect of ancestor; IDA direct assay; IEA electronic annotation; IEP expression pattern; IGI genetic interaction; IMP mutant phenotype

Genes annotated directly (43):
- AT4G02110 (transcription coactivator): involved in, IMP PMID:36727295; IBA
- BRCA2(IV) (BREAST CANCER 2 like 2A): involved in, IGI with BRCA2B PMID:22077663; IEA; IBA
- HPY2 (RING/U-box superfamily protein): involved in, IEA; IBA
- SGA2 (ASF1 like histone chaperone): acts upstream of or within, IMP PMID:21251110 | involved in, IEA
- ERCC1 (nucleotide repair protein): acts upstream of or within, IMP PMID:15255863
- NBS1 (nijmegen breakage syndrome 1): involved in, IMP PMID:17672843; IBA
- MIM (P-loop containing nucleoside triphosphate hydrolases superfamily protein): acts upstream of or within, IMP PMID:19737979 | involved in, IBA; IEA
- RAD4 (DNA repair protein Rad4 family): acts upstream of or within positive effect, IMP PMID:29283431
- GMI1 (gamma-irradiation and mitomycin c induced 1): acts upstream of or within, IMP PMID:21481027 | involved in, IBA
- NAP1;1 (nucleosome assembly protein1;1): acts upstream of or within, IGI with NRP2, NRP1, NAP1;2, NAP1;4 PMID:27352805 | involved in, IEA
- ASF1B (anti- silencing function 1b): acts upstream of or within, IMP PMID:21251110 | involved in, IEA
- AT5G39770 (Restriction endonuclease, type II-like superfamily protein): involved in, IEA
- RAD51C (RAS associated with diabetes protein 51C): acts upstream of or within, IMP PMID:15686518; IMP PMID:16169964
- BRCA2B (BRCA2-like B): involved in, IGI with BRCA2(IV) PMID:22077663; IEA; IBA
- NRP2 (NAP1-related protein 2): acts upstream of or within, IGI with NRP1, NAP1;2, NAP1;4, NAP1;1 PMID:27352805 | involved in, IEA
- NRP1: acts upstream of or within, IGI with NRP2, NAP1;2, NAP1;4, NAP1;1 PMID:27352805 | involved in, IEA
- FANCM (DEAD/DEAH box RNA helicase family protein): acts upstream of or within, IMP PMID:22547783; IDA PMID:22860689
- MCM8 (minichromosome maintenance 8): acts upstream of or within, IGI with SPO11-2 PMID:23300481 | involved in, IEA
- CTF7 (protein CTF7): acts upstream of or within, IMP PMID:23750584
- RAD51B (DNA repair (Rad51) family protein): involved in, IEA; IBA
- SDS (Cyclin family protein): acts upstream of or within, IMP PMID:19763177
- RAD54 (DNA repair/recombination protein): acts upstream of or within, IMP PMID:17227544
- RAD5 (DNA/RNA helicase protein): acts upstream of or within, IDA PMID:18310306; IMP PMID:20971895
- MUS81 (Restriction endonuclease, type II-like superfamily protein): acts upstream of or within, IMP PMID:20971895 | involved in, IEA
- TSK (tetratricopeptide repeat (TPR)-containing protein): involved in, IDA PMID:35298257
- RAD52-2 (cobalt ion-binding protein): acts upstream of or within, IMP PMID:22202891 | involved in, IEA; IBA
- FAS1 (chromatin assembly factor-1 (FASCIATA1) (FAS1)): acts upstream of or within, IMP PMID:17110925
- RPA32B (Replication protein A, subunit RPA32): acts upstream of or within, IEP PMID:28223440 | involved in, IBA
- UVH1 (Restriction endonuclease, type II-like superfamily protein): acts upstream of or within, IMP PMID:12393748 | involved in, IBA
- XRCC2 (homolog of X-ray repair cross complementing 2 (XRCC2)): acts upstream of or within, IMP PMID:15686518 | involved in, IEA
- BARD1 (breast cancer associated RING 1): involved in, IMP PMID:16957774; IBA; IEA
- BRCA1 (breast cancer susceptibility1): involved in, IMP PMID:16957774; IBA; IEA
- RAD52-1 (cobalt ion binding protein): acts upstream of or within, IMP PMID:22202891 | involved in, IEA; IBA
- RMI1 (recQ-mediated instability protein (DUF1767)): acts upstream of or within, IMP PMID:19096505 | involved in, IBA
- RAD51 (RAS associated with diabetes protein 51): involved in, IEA
- SSN2 (zinc finger SWIM domain protein): acts upstream of or within, IMP PMID:21320694
- SMC6A (structural maintenance of chromosomes 6A): acts upstream of or within, IMP PMID:19737979 | involved in, IBA; IEA
- NAP1;4 (nucleosome assembly protein1;4): acts upstream of or within, IGI with NRP2, NRP1, NAP1;2, NAP1;1 PMID:27352805 | involved in, IEA
- RECQ4A (DNA helicase (RECQl4A)): acts upstream of or within, IGI with SGD:S000004802 PMID:16146519; IMP PMID:16146519 | involved in, IBA
- NAP1;2 (nucleosome assembly protein 1;2): acts upstream of or within, IGI with NRP2, NRP1, NAP1;4, NAP1;1 PMID:27352805 | involved in, IEA
- ELF7 (hydroxyproline-rich glycoprotein family protein): involved in, IMP PMID:36815434
- NAP1;3 (nucleosome assembly protein 1;3): acts upstream of or within, IGI with NRP2, NRP1, NAP1;2, NAP1;4 PMID:27352805 | involved in, IEA
- FAS2 (Transducin/WD40 repeat-like superfamily protein): acts upstream of or within, IMP PMID:17110925

Genes annotated directly: involved in, IBA (40):
- AT1G27880 (DEAD/DEAH box RNA helicase family protein)
- AT1G52950 (Nucleic acid-binding, OB-fold-like protein)
- AT1G56310 (Polynucleotidyl transferase, ribonuclease H-like superfamily protein)
- AT2G05642 (Nucleic acid-binding, OB-fold-like protein)
- AT2G36110 (Polynucleotidyl transferase, ribonuclease H-like superfamily protein)
- AT3G11770 (Polynucleotidyl transferase, ribonuclease H-like superfamily protein)
- AT3G12410 (Polynucleotidyl transferase, ribonuclease H-like superfamily protein)
- AT3G12430 (Polynucleotidyl transferase, ribonuclease H-like superfamily protein)
- AT3G12440 (Polynucleotidyl transferase, ribonuclease H-like superfamily protein)
- AT3G12460 (Polynucleotidyl transferase, ribonuclease H-like superfamily protein)
- AT3G12470 (Polynucleotidyl transferase, ribonuclease H-like superfamily protein)
- AT3G23255 (tRNA dimethylallyltransferase)
- AT3G62320 (Polynucleotidyl transferase, ribonuclease H-like superfamily protein)
- AT4G13885 (Polynucleotidyl transferase, ribonuclease H-like superfamily protein)
- AT4G19130 (Replication factor-A protein 1-like protein)
- AT5G06450 (Polynucleotidyl transferase, ribonuclease H-like superfamily protein)
- AT5G24275 (En/Spm-like transposon)
- AT5G48350 (Polynucleotidyl transferase, ribonuclease H-like superfamily protein)
- AT5G63690 (Nucleic acid-binding, OB-fold-like protein)
- DSS1(I) (deletion of SUV3 suppressor 1(I))
- DSS1(V) (DSS1 homolog on chromosome V)
- emb1379 (embryo defective 1379)
- MCM9 (minichromosome maintenance 9)
- MRE11 (DNA repair and meiosis protein (Mre11))
- PPX1 (protein phosphatase X 1)
- PPX2 (protein phosphatase X 2)
- RAD51D (DNA repair RAD51-like protein)
- RECQ4B (RECQ helicase L4B)
- RECQI1 (RECQ helicase l1)
- RECQL2 (RECQ helicase L2)
- RecQl3 (DEAD/DEAH box RNA helicase family protein)
- RECQSIM (RECQ helicase SIM)
- REV3 (recovery protein 3)
- RPA1A (replication protein A 1A)
- RPA2 (replicon protein A2)
- RPA70B (RPA70-kDa subunit B)
- RPA70C (Replication factor-A protein 1-like protein)
- RPA70D (Replication factor-A protein 1-like protein)
- SMC5 (structural maintenance of chromosomes 5)
- WRNEXO (Werner syndrome-like exonuclease)

Shown not to apply (1):
- AT1G48360 (zinc ion binding/nucleic acid binding/hydrolase): involved in, IMP PMID:25779053

Further genes annotated to more specific terms (17):
MCM4, AT4G05360, MCM2, MCM6, CDC45, PSF2, PRL, SYN4, MCM3, SYN3, MCM5, XRCC3, ATM, EMB2773, DMC1, SLD5, SYN2

GO term: double-strand break repair via homologous recombination
The error-free repair of a double-strand break in DNA in which the broken DNA molecule is repaired using homologous sequences. A strand in the broken DNA searches for a homologous region in an intact chromosome to serve as the template for DNA synthesis. The restoration of two intact DNA molecules results in the exchange, reciprocal or nonreciprocal, of genetic material between the intact DNA molecule and the broken DNA molecule.
Identifier: GO:0000724
Synonyms: HDR; homologous recombinational repair; homology-directed repair; HRR; Rad51-dependent recombinational repair; Rhp51-dependent recombinational repair
Parent terms: is a recombinational repair; is a double-strand break repair
Child terms with annotated genes: double-strand break repair via break-induced replication (11); double-strand break repair via synthesis-dependent strand annealing (8); replication-born double-strand break repair via sister chromatid exchange (5)
